Vaccinia virus LC16MO: curated Gene Ontology annotations
Source: UniProt-GOA
Evidence codes: ISS sequence or structural similarity

host cell Golgi membrane (cellular component, GO:0044178)
- L6 (Golgi anti-apoptotic protein): located in, ISS

virion membrane (cellular component, GO:0055036)
- OPG190 (Protein OPG190): located in, ISS
